Organism: Saccharomyces cerevisiae S288C
Source: Saccharomyces Genome Database phenotype annotations

Genes whose perturbation gives this phenotype (2):
- COA4 (Coa4p): null, classical genetics, decreased copper accumulation in mitochondria; levels are 50% of wild type PMID:20624914
- SHY1 (cytochrome oxidase assembly protein SHY1): reduction of function, classical genetics, decreased copper accumulation in mitochondria; levels are 55% of wild type PMID:20624914

Phenotype: chemical compound accumulation: decreased (copper(0))
Parent terms: is a chemical compound accumulation: decreased
